# 8305C

Organism: Homo sapiens
Source: Harmonizome dataset COSMIC Cell Line Gene CNV Profiles
Set type: cell line
Association: gene-cell line associations by copy number variation of gene across cell lines
Measurement: copy number variation by microarray

Human thyroid carcinoma cell line, established from the primary tumor of a 67-year-old woman with primary thyroid undifferentiated carcinoma. (BRENDA Tissue and Enzyme Source Ontology, BTO_0000919)

High copy number (11):
- AHCY (adenosylhomocysteinase)
- MIR644A (microRNA 644a)
- DYNLRB1 (dynein light chain roadblock-type 1)
- MAP1LC3A (microtubule associated protein 1 light chain 3 alpha)
- PIGU (phosphatidylinositol glycan anchor biosynthesis class U)
- ITCH (itchy E3 ubiquitin protein ligase)
- TTI2 (TELO2 interacting protein 2)
- POFUT3 (protein O-fucosyltransferase 3)
- MAK16 (MAK16 homolog)
- RNF122 (ring finger protein 122)
- DUSP26 (dual specificity phosphatase 26)

Low copy number (3):
DEFA10P, ZNF737, ZNF826P
